Disease: Buruli ulcer disease
Species: Caenorhabditis elegans
Database: Alliance of Genome Resources disease annotations
Description: A primary bacterial infectious disease that results in infection located in skin or located in subcutaneous tissue, has material basis in Mycobacterium ulcerans, which could be transmitted by insects. The bacterium produces a toxin, named mycolactone, which causes subcutaneous fat necrosis and inhibits an immune response. The infection has symptom nodule, which is a painless, mobile swelling in the skin.
Identifier: DOID:0050456
Synonyms: Bairnsdale ulcer; Buruli ulcer; Buruli ulcer diseases; BURULI ULCER, SUSCEPTIBILITY TO; Daintree ulcer; Mossman ulcer
Parent terms: is a primary bacterial infectious disease; is a chronic ulcer of skin; is a Nontuberculous Mycobacterium Infections
Evidence codes: IEA electronic annotation

Associated genes (3):
- smf-1 (NRAMP-like transporter smf-1): implicated via orthology, IEA based on SLC11A1 (Hsa)
- smf-2 (NRAMP-like transporter smf-2): implicated via orthology, IEA based on SLC11A1 (Hsa)
- smf-3 (NRAMP-like transporter smf-3): implicated via orthology, IEA based on SLC11A1 (Hsa)
